Organism: Macaca mulatta
Source: Gene Ontology annotations
Aspect: biological process
Evidence codes: IBA biological aspect of ancestor; IEA electronic annotation

Genes annotated directly (3):
- OGDH (oxoglutarate dehydrogenase): involved in, IEA
- SUCLG2 (succinate-CoA ligase GDP-forming subunit beta): involved in, IEA; IBA
- SUCLA2 (succinate-CoA ligase ADP-forming subunit beta): involved in, IBA

Further genes annotated to more specific terms (5):
DLD DLST MMUT NUDT7 PCCA

GO term: succinyl-CoA metabolic process
The chemical reactions and pathways involving succinyl-CoA, a compound composed of the monovalent acyl group 3-carboxypropanoyl, derived from succinic acid by loss of one OH group, linked to coenzyme A.
Identifier: GO:0006104
Synonyms: succinyl-CoA metabolism
Parent terms: is a acyl-CoA metabolic process
Child terms with annotated genes: succinyl-CoA catabolic process (1); succinyl-CoA biosynthetic process (5)
